Compound: PD132928
Species: Homo sapiens
Database: Probes & Drugs

Targets (11):
- ADRA1A (adrenoceptor alpha 1A): biochemical pActivity 9.35
- ADRA1B (adrenoceptor alpha 1B): biochemical pActivity 9.35
- ADRA1D (adrenoceptor alpha 1D): biochemical pActivity 10.12; cellular pActivity 9.82
- DRD1 (dopamine receptor D1): biochemical pActivity 8.68
- DRD2 (dopamine receptor D2): biochemical pActivity 8.89; cellular pActivity 8.96
- DRD3 (dopamine receptor D3): biochemical pActivity 9.39; cellular pActivity 9.4
- DRD4 (dopamine receptor D4): cellular pActivity 8.82
- HRH1 (histamine receptor H1): cellular pActivity 7.82
- HTR2A (5-hydroxytryptamine receptor 2A): biochemical pActivity 9.85
- HTR2B (5-hydroxytryptamine receptor 2B): biochemical pActivity 9.32
- HTR2C (5-hydroxytryptamine receptor 2C): biochemical pActivity 9.32
